# Collodion Fetus

Organism: Homo sapiens
Source: DisGeNET, curated associations
Class: Disease or Syndrome

Associated genes (4):
- TGM1 (transglutaminase 1): score 0.50; CTD; 0 papers
- ALOX12B (arachidonate 12-lipoxygenase, 12R type): score 0.30; CTD; 1 papers
- ABCA12 (ATP binding cassette subfamily A member 12): score 0.30; CTD; 1 papers
- ALOXE3 (arachidonate epidermal lipoxygenase 3): score 0.30; CTD; 1 papers

UMLS: C3543867
